Organism: Homo sapiens
Source: ChEA3 tissue library, prostate
Content: genes co-expressed with the factor in samples of this tissue

Co-expressed genes (300):
ZFP28, DGKH, MPZL3, PDE10A, HIVEP1, SESTD1, CEACAM1, FHIP1A, ZNF134, HIVEP2, GRHL1, KDM7A, PTPN13, OCLN, ELF1, LARP1B, TMPPE, SLC9C1, PBRM1, MAP7, SLC19A2, ZXDA, CLCN3, CCDC186, MYO5C,
MYO5B, FNBP1L, MYO6, MACC1, GAREM1, MMAA, RARB, C1orf116, EXPH5, GSPT1, GALNT5, MXD1, MAST4, TAB2, C3orf52, ZBTB21, DUSP16, ZBTB34, FNIP1, SNX25, ZNF597, FHIP2A, ZNF582, RPL7P25, TMF1,
MED23, NUP50, LIPM, ZXDB, TULP4, GCLM, SEC24B, PUS10, GRIK1, SMCO2, SYF2P2, SLC7A2, CEACAM6, CREB1, ZNF852, DHRS9, ZNF468, ZNF542P, DSC2, PRR14L, ZNF260, MAP3K1, USP9Y, ZNF28, ATP11B,
RNF103, NFKB1, SCAF8, ZNF654, SETD7, ZNF518B, CPEB4, TRAPPC11, ITGB8, USO1, HOMER1, SGPP2, ANKRD22, AFF4, XRN1, SRFBP1, CEACAM5, CXCL17, NKIRAS1, OXSR1, OR2A7, ZNF132, RAB6C, NEURL3, FBXW10B,
FAAH2, LYST, ITGA2, REST, ABCA12, TNFRSF21, FOXO3, CNST, RP11-247I13.6, RAPGEF2, UFL1, RAB11FIP1, ZNF253, EPM2AIP1, LATS1, CAB39, MED13, DGKE, NRIP1, ZNF100, JTBP1, ZNF148, RAPGEF6, BACH2, SLK,
BIRC3, RP11-314N13.10, EFNB2, BCLAF1, RESF1, MAPK6P3, EPC2, PLPP6, CYP4F11, HMOX1, ADGRF1, ZNF701, RPL31P20, MTRNR2L8, RP11-640B6.1, AP1G1, MTRNR2L6, KCNN2, ATP8B1, TMPRSS11D, CNOT4, CDC37L1, KPNA7, PPP4R4, TBC1D9,
ZNF254, LRRFIP2, IL36RN, GCSAM, NCCRP1, LIPH, BMS1P8, USP47, FARP2, ZNF195, GK, SGMS2, ATOSA, FRS2, SYNJ1, NIPAL1, ADAD1P2, BMPR2, NCOA1, TMEM87B, PGM2, NSUN3, CCNI, CDC42SE2, ZNF300,
SERINC1, NFAT5, TIGD6, ZSCAN12P1, AIG1P1, ITSN2, RP11-255H23.2, SLC20A2, SLAIN2, MTUS1, RNF38, KIAA0232, SLC41A2, TMEM33, WARS1P1, JMY, DSP, USP53, SLC14A1, LCN2, OR2A3P, TP53BP2, DYRK1A, RP5-1100E15.4, KRT20,
FAM13B, KLF3, NXPE2, MAP2K4, UTP14C, PRMT9, MFSD6, RP11-214K3.5, C9orf72, ZNF737, RSL24D1P8, SCARB2, ZNF772, HSPD1P21, CEP63, USP7, ZSWIM6, FABP5P5, DENND1B, VNN1, AUH, ZNF736, RPS2P44, PPP1R10, ARID2,
STYK1, ZNF165, TBL1XR1, WTAP, RCHY1, ZNF836, CRNKL1, ZNF610, RP11-385D13.1, G3BP2, ZIK1, GALNT3, ZNF93, ZBTB43, WASL, LUZP2, RHOU, TTC9, DHX32, AFTPH, NLGN4Y, ITGAV, CLCA4, GALNT4, MID2,
MTMR9, RHBDD1, SP3, RAB9A, OTUD4, MYCBP2, MARVELD2, SERPINE3, RP11-689E3.2, EPHX3, CCNT2, STEAP2, ACVR2A, CDH1, ST13, IFNAR1, TDRP, UBXN2B, SHTN1, STRBP, RRAGD, STX3, C21orf91, RP11-697G4.4, EDN1,
SETD5, RAET1L, PPFIBP2, CFAP97, DENND11, SESN1, EIF2AK3, USP37, IL7, RC3H1, ASCC3, ETFDH, MBP, SEC24A, MPHOSPH10, AC006116.27, HMGN1P17, CRY1, PPP3CA, CTNND1, RP11-624D20.1, DUOX2, GGPS1, PRDM10, CYP2B7P

Transcription factor: THRB (thyroid hormone receptor beta)
